Organism: Rattus norvegicus
Source: Rat Genome Database Pathway Ontology annotations
Evidence codes: ISO sequence orthology

Genes annotated directly (19):
- Ankrd27 (ankyrin repeat domain 27): ISO PMID:25619244
- Dnajc13 (DnaJ heat shock protein family (Hsp40) member C13): ISO PMID:25619244; ISO PMID:25701813
- Ehd1 (EH-domain containing 1): ISO PMID:25619244
- Snx1 (sorting nexin 1): ISO PMID:25619244
- Snx2 (sorting nexin 2): ISO PMID:25619244
- Snx27 (sorting nexin 27): ISO PMID:25619244
- Snx3 (sorting nexin 3): ISO PMID:25619244
- Snx5 (sorting nexin 5): ISO PMID:25619244
- Snx6 (sorting nexin 6): ISO PMID:25619244
- Tbc1d5 (TBC1 domain family, member 5): ISO PMID:25619244
- Vps26a (VPS26 retromer complex component A): ISO PMID:25619244
- Vps26b (VPS26 retromer complex component B): ISO PMID:25619244
- Vps29 (VPS29 retromer complex component): ISO PMID:25619244
- Vps35 (VPS35 retromer complex component): ISO PMID:25619244; ISO PMID:25701813
- Washc1 (WASH complex subunit 1): ISO PMID:25619244
- Washc2c (WASH complex subunit 2C): ISO PMID:25619244
- Washc3 (WASH complex subunit 3): ISO PMID:25619244
- Washc4 (WASH complex subunit 4): ISO PMID:25619244
- Washc5 (WASH complex subunit 5): ISO PMID:25619244

Pathway: retromer-mediated pathway
The retromer complex is an important system for the selective cargo sorting for the endosome export pathways, primarily via the retrograde, but also the recycling pathway.
Identifier: PW:0002430
Parent terms: is a endosomal sorting pathway; part of endosome export pathway
Child terms with annotated genes: altered retromer-mediated pathway (2)
